Gene set: PMC8346236-NIHMS1724355-supplement-6.xlsx-HBEC Down genes-Tead peaks-Unnamed 1
Species: Homo sapiens
Database: Enrichr library Rummagene signatures
Study: PMC8346236
Set type: gene sets mined from supplementary tables of open-access papers
Resource: https://rummagene.com/

Labelled down (21):
ANKRD1, LGALS9, SLC25A30, FJX1, RNF144B, GPX3, EFEMP1, GAS6, WWTR1, RHOBTB3, FUT1, FGF11, WWC1, MPEG1, ARHGAP8, EPHX1, MSRB3, LGALS9C, FGF1, LGALS9B, ALDH3B1
